endopeptidase activator activity
Gallus gallus, Gene Ontology annotations

Binds to and increases the activity of an endopeptidase.

Identifier: GO:0061133
Parent terms: is a peptidase activator activity; is a endopeptidase regulator activity
Child terms with annotated genes: cysteine-type endopeptidase activator activity (2)
Aspect: molecular function
Evidence codes: IBA biological aspect of ancestor; IEA electronic annotation; ISS sequence or structural similarity

Genes annotated directly (3):
- ADRM1 (adhesion regulating molecule 1): enables, IEA; ISS
- PSME1 (proteasome activator subunit 1): contributes to, IEA | enables, IBA
- PSME3 (proteasome activator subunit 3): enables, IBA

Genes annotated directly: enables, IEA (9):
- FURIN (furin, paired basic amino acid cleaving enzyme)
- LGMN (legumain)
- NCSTN (nicastrin)
- NRDC (nardilysin convertase)
- PCASP1 (paracaspase 1)
- PSENEN (presenilin enhancer, gamma-secretase subunit)
- PSMD14 (proteasome 26S subunit, non-ATPase 14)
- ROCK2 (Rho associated coiled-coil containing protein kinase 2)
- SFRP2 (secreted frizzled related protein 2)

Further genes annotated to more specific terms (2):
- CARD8 (caspase recruitment domain family, member 8)
- HSPD1 (heat shock protein family D (Hsp60) member 1)
